# TM2D2

Organism: Homo sapiens
Source: miEAA, miRTarBase mature

microRNAs (4):
hsa-miR-3688-3p, hsa-miR-379-5p, hsa-miR-4261, hsa-miR-7-5p
